Compound: TC-G-1008
Species: Homo sapiens
Database: Probes & Drugs

Targets (14):
- TSPO (translocator protein): biochemical pActivity 5.78
- SIGMAR1 (sigma receptor chaperone 1): biochemical pActivity 6.44
- HTR2B (5-hydroxytryptamine receptor 2B): biochemical pActivity 6.19
- FFAR4 (free fatty acid receptor 4): cellular pActivity 5.67
- GPR39 (G protein-coupled receptor 39): biochemical pActivity 9.4; cellular pActivity 9.4
- ADRA2C (adrenoceptor alpha 2C): biochemical pActivity 5.76
- ADRB2 (adrenoceptor beta 2): cellular pActivity 5.37
- GLP1R (glucagon like peptide 1 receptor): cellular pActivity 5.49
- OPRK1 (opioid receptor kappa 1): biochemical pActivity 6.0
- HTR7 (5-hydroxytryptamine receptor 7): biochemical pActivity 6.09
- HTR2C (5-hydroxytryptamine receptor 2C): biochemical pActivity 5.65
- HTR2A (5-hydroxytryptamine receptor 2A): biochemical pActivity 5.67
- HTR5A (5-hydroxytryptamine receptor 5A): biochemical pActivity 5.68
- DRD3 (dopamine receptor D3): biochemical pActivity 5.99
